# positive regulation of transcription initiation by RNA polymerase II

Organism: Macaca mulatta
Source: Gene Ontology annotations
Aspect: biological process
Evidence codes: IBA biological aspect of ancestor; IEA electronic annotation; ISS sequence or structural similarity

Any process that increases the rate, frequency or extent of a process involved in starting transcription from an RNA polymerase II promoter.

Genes annotated directly (6):
- LOC702124 (mediator of RNA polymerase II transcription subunit 24-like): involved in, IBA
- MED1 (mediator complex subunit 1): involved in, IEA; ISS
- MED16 (mediator complex subunit 16): involved in, IBA; IEA
- MED18 (mediator complex subunit 18): involved in, IBA
- MED24 (mediator complex subunit 24): involved in, IBA
- PAXIP1 (PAX interacting protein 1): involved in, IBA; IEA

Genes annotated directly: involved in, IEA (31):
PIAS1, SUB1, DHX36, TAF5, MED12, KAT8, TAF3, TAF12, TAF1, SRF, GTF2A2, TAF10, NFKB1, TAF6, TAF13, GTF2A1, TAF4B, MED13, TBP, TAF2, ZNHIT1, TAF7, NFKBIA, MED30, TAF11,
TAF4, MED14, MED4, HNF1B, HNF1A, TAF8

Further genes annotated to more specific terms (3):
TP53, F7ALC4, PSMC6

Identifier: GO:0060261
Synonyms: positive regulation of transcription initiation from RNA polymerase II promoter
Parent terms: is a positive regulation of transcription by RNA polymerase II; is a regulation of transcription initiation by RNA polymerase II; is a positive regulation of DNA-templated transcription initiation
Regulates: positively regulates transcription initiation at RNA polymerase II promoter
Child terms with annotated genes: positive regulation of RNA polymerase II transcription preinitiation complex assembly (4)
